Resistant Hypertensive Disorder
Homo sapiens, Harmonizome dataset DisGeNET Gene-Disease Associations

Link: https://www.disgenet.org/browser/0/1/0/C0745130
Set type: disease
Association: gene-disease associations curated from genetic association studies
Measurement: genetic association by data aggregation from genome-wide association and other genetic association studies

Genes (46):
ABCB1, ACE, ADIPOQ, AGT, ALB, ATP2B1, AVP, CCHCR1, CCL2, CRP, CYP11B2, EDN1, ELK3, EPHB1, FLT1, GSTM1, HP, HPR, HTN3, IL6, KCNJ5, LEP, LEPR, LMNTD1, MMP2,
MMP9, MSX2, NAT2, NOS3, NR3C2, NTS, OSBP, PANX1, PTPRD, QPCT, REN, RGS2, SCNN1B, SELENBP1, SHBG, SLC5A2, SLC6A2, TBC1D9, TIMP2, TNF, TRH
